Organism: Homo sapiens
Source: Harmonizome dataset CTD Gene-Chemical Interactions
Set type: chemical
Association: gene-chemical associations by manual literature curation
Measurement: association by literature curation

Genes (124):
TFAP2A, STAT1, AHR, IL18, MMP9, CCL2, CXCL1, CCNB1, F3, NQO1, LTA, IL1B, CCL3, IFNG, AKT1, ADIPOQ, PYCARD, SFTPA2, SCGB1A1, MAPK1, NGF, SOD1, DCX, CXCL2, CYP1A1,
PPARGC1A, IL6, RELA, CD36, FN1, MAPK8, EDN1, TAC1, ARG1, STAT3, TFPI2, ICAM1, CR1L, CYP1A2, ATP2A2, TLR4, NLRP3, EDN3, BECN1, CD86, NOS2, TLR2, SLC11A2, ITGB2, MAPK3,
JUN, TNFRSF1B, HSPA1B, MS4A2, CSF3, SOD3, ADRB2, BAX, CCL7, CPE, CXCL5, CDH13, LEP, IL1A, ALB, LTB, GSTP1, CXCR2, NFKB1, CSF2, CXCL8, MAPK9, CAV1, TNF, CFTR,
GSTM1, SFTPC, IL5, CASP1, MYD88, APP, HPRT1, IL1R1, HMOX1, EGFR, IL1RN, CASP9, SOD2, PTGS2, IL13, PCNA, PLA2G4A, CCR3, HSPA1A, FOS, SRC, RBFOX3, CXCL10, IL12B, CEBPB,
HSPB1, BCL2, OLR1, C3, SFTPA1, CYP1B1, ERCC6, CCL20, TTPA, GCLM, IL4, TNFRSF1A, MMP2, IL10, SFTPD, PFN1, CCL11, PPARA, ITGAM, TRPA1, LGALS3, LCN2, ITGAX, LEPR

Gene list: Ozone
An elemental molecule with formula O3. An explosive, pale blue gas (b.p. -112degreeC) that has a characteristic, pleasant odour, it is continuously produced in the upper atmosphere by the action of solar ultraviolet radiation on atmospheric oxygen. It is an antimicrobial agent used in the production of bottled water, as well as in the treatment of meat, poultry and other foodstuffs. (Chemical Entities of Biological Interest Ontology, CHEBI_25812)
Link: http://ctdbase.org/detail.go?type=chem&acc=D010126
